KRBA2
Homo sapiens, miEAA, miRTarBase mature

microRNAs (21):
hsa-miR-122-5p, hsa-miR-1304-3p, hsa-miR-1307-3p, hsa-miR-143-5p, hsa-miR-3135b, hsa-miR-3622b-5p, hsa-miR-4284, hsa-miR-4638-5p, hsa-miR-4695-3p, hsa-miR-4772-3p, hsa-miR-5001-3p, hsa-miR-504-3p, hsa-miR-5693, hsa-miR-5698, hsa-miR-6499-3p, hsa-miR-6741-3p, hsa-miR-6778-3p, hsa-miR-6791-3p, hsa-miR-6829-3p, hsa-miR-6836-3p, hsa-miR-6890-3p
